Gene set: Abnormal Retina Morphology (MP:0001325)
Species: Mus musculus
Database: Enrichr library KOMP2 Mouse Phenotypes 2022
Set type: genes associated with a phenotype
Resource: https://www.mousephenotype.org/

Genes (214):
Abcb11, Abhd17b, Acer1, Aco1, Actn4, Adipor1, Ahcyl1, Aif1, Aldh16a1, Aoc1, Ap1g1, Aprt, Arf3, Arhgap25, Arhgef11, Arhgef18, Arl6ip1, Arrdc1, Arrdc5, Arsk, Ascc3, Aspn, Tat, Atf3, Atg2b,
Atg4b, Atg4d, Atp11a, Bbs5, Bex2, Bms1, C1qtnf5, Cacna2d4, Cadm1, Calcoco1, Cant1, Capn12, Ccdc83, Cd300a, Cdc42, Cdk5rap3, Cdkn1b, Chpf, Clk1, Col18a1, Cox8a, Crb2, Crisp3, Csnk1g2, Cstf3,
Cth, Cyb561a3, Ahrr, Cyp7a1, Cyria, Dicer1, Dis3, Dixdc1, Elk4, Ell2, Endou, Epb41l5, Epc2, Etfb, Ezr, Fads6, Fam117b, Fam151b, Fam162a, Fam168a, Farp1, Fbxo11, Fbxo15, Fdx1, Fgf2,
Foxo3, Galk2, Gdi2, Gja8, Gnb2, Gnb4, Gpsm2, Grhl3, Grm8, Gsta4, Hbs1l, Hectd4, Herc1, Hnf4a, Hsd17b1, Hspb6, Ift81, Irf7, Itgb5, Jam2, Jmjd6, Kansl1l, Klhl9, Klk5, Kmt2a,
Kmt2c, Lactb, Lama1, Lct, Limch1, Lmo1, Loxl1, Lpcat1, Lpgat1, Map3k1, Mettl23, Mettl5, Mfsd8, Mib2, Milr1, Mmd, Mpdz, Msantd2, Mtf1, Myo10, Nacc1, Nbas, Ncoa6, Nedd4l, Nfix,
Ngfr, Nmt2, Npepps, Nt5dc1, Ostf1, Pard3, Pdhx, Peds1, Penk, Pepd, Pfkfb2, Phykpl, Pias2, Pkig, Plac8, Podxl, Ppp2r5d, Prc1, Primpol, Prmt6, Prokr1, Prom2, Pth, Rab11fip4, Rab5a,
Rapgef1, Rapgef2, Rasgrp4, Rbl2, Rcn1, Rcc2, Retreg3, Rev3l, Rfx7, Rnls, Robo3, Rpe65, Rtbdn, Rwdd1, Rxfp3, Samd7, Sarnp, Secisbp2, Sema3e, Senp8, Setmar, Sik3, Slc16a2, Slc24a5, Slc25a10,
Slc2a5, Slc30a8, Slc38a10, Slc39a8, Slc44a3, Slc9a8, Sorbs2, Sorl1, Spata7, Spryd3, Stox2, Strn4, Tbc1d8, Tcf4, Thsd7a, Timp3, Tmem203, Tmem51, Tmem79, Tnks, Trdmt1, Trim37, Trim39, Tsfm, Tspan8,
Ttll4, Txnip, Ube2d3, Ube2e1, Vps35, Vwa8, Wfdc11, Wrnip1, Xxylt1, Ydjc, Ywhab, Ywhaq, Zdhhc5, Zscan10
